Disease: Corneal Graft Rejection
Species: Homo sapiens
Database: Rat Genome Database disease ontology annotations
Description: A process in which a transplant recipient's immune system attacks the transplanted cornea. Each layer of the cornea can undergo rejection, endothelial rejection being the most severe form.
Identifier: DOID:9003223
Synonyms: corneal transplant rejection
Parent terms: is a corneal disease; is a Transplant Rejection
Evidence codes: IMP mutant phenotype; ISO sequence orthology

Genes annotated directly (4):
- CD4 (CD4 molecule): treatment, ISO PMID:1358194
- IL1RN (interleukin 1 receptor antagonist): IMP PMID:23723965
- TLR2 (toll like receptor 2): treatment, ISO PMID:21918429
- CD274 (CD274 molecule): treatment, ISO PMID:22300371
